Disease: fibrolamellar carcinoma
Species: Rattus norvegicus
Database: Alliance of Genome Resources disease annotations
Description: A hepatocellular carcinoma characterized microscopically by laminated fibrous layers interspersed between the tumour cells. The polygonal, deeply eosinophilic tumor cells arise in non-cirrhotic livers.
Identifier: DOID:5015
Synonyms: fibrolamellar hepatocellular carcinoma; fibrolamellar variant of hepatocellular carcinoma; hepatocellular carcinoma (fibrolamellar variant); oncocytic hepatocellular tumor
Parent terms: is a hepatocellular carcinoma
Evidence codes: IEA electronic annotation

Associated genes (4):
- Ca12 (carbonic anhydrase 12): marker via orthology, IEA based on CA12 (Hsa)
- Ctnnb1 (catenin beta 1): implicated via orthology, IEA based on CTNNB1 (Hsa)
- Fgfr1 (Fibroblast growth factor receptor 1): marker via orthology, IEA based on FGFR1 (Hsa)
- Prkaca (protein kinase cAMP-activated catalytic subunit alpha): implicated via orthology, IEA based on PRKACA (Hsa)
